Kinase: AurC/AURKC
Species: Homo sapiens
Database: PTMsigDB
Category: kinase substrate sites curated by PhosphoSitePlus

Substrates and sites (5):
- BIRC5 (baculoviral IAP repeat containing 5): S20
- INCENP (inner centromere protein): S894; T892; S893
- NFKBIA (NFKB inhibitor alpha): S262; S32; S63
- P68431: S10
- TACC1 (transforming acidic coiled-coil containing protein 1): S228
